GO term: male sex determination
Species: Canis lupus familiaris
Database: Gene Ontology annotations
Description: The specification of male sex of an individual organism.
Identifier: GO:0030238
Parent terms: is a sex determination; part of multicellular organism development
Child terms with annotated genes: male germ-line sex determination (1)
Aspect: biological process
Evidence codes: IBA biological aspect of ancestor; IEA electronic annotation

Genes annotated directly (3):
- DMRT1 (doublesex and mab-3 related transcription factor 1): involved in, IEA
- SIX4 (SIX homeobox 4): involved in, IEA
- SRY (sex determining region Y): involved in, IEA; IBA

Further genes annotated to more specific terms (1):
SOX9
